# protein K11-linked ubiquitination

Organism: Bos taurus
Source: Gene Ontology annotations
Aspect: biological process
Evidence codes: IBA biological aspect of ancestor; IEA electronic annotation; ISS sequence or structural similarity

A protein ubiquitination process in which ubiquitin monomers are attached to a protein, and then ubiquitin polymers are formed by linkages between lysine residues at position 11 of the ubiquitin monomers. K11-linked polyubiquitination targets the substrate protein for degradation. The anaphase-promoting complex promotes the degradation of mitotic regulators by assembling K11-linked polyubiquitin chains.

Genes annotated directly (9):
- ANAPC13 (anaphase promoting complex subunit 13): involved in, ISS; IBA; IEA
- ANAPC2 (anaphase promoting complex subunit 2): involved in, IBA; IEA
- ANAPC4 (anaphase promoting complex subunit 4): involved in, IBA; IEA
- ANAPC5 (anaphase promoting complex subunit 5): involved in, IBA; IEA
- CDC26 (cell division cycle 26): involved in, IEA; ISS; IBA
- UBE2D3 (ubiquitin conjugating enzyme E2 D3): involved in, ISS; IBA
- UBE2E3 (ubiquitin conjugating enzyme E2 E3): involved in, ISS; IBA
- UBE2H (ubiquitin conjugating enzyme E2 H): involved in, ISS; IEA
- UBE2L3 (ubiquitin conjugating enzyme E2 L3): involved in, ISS; IBA

Genes annotated directly: involved in, IEA (10):
- ANAPC1 (anaphase promoting complex subunit 1)
- ANAPC7 (anaphase promoting complex subunit 7)
- AREL1 (apoptosis resistant E3 ubiquitin protein ligase 1)
- CDC16 (cell division cycle 16)
- RNF26 (ring finger protein 26)
- RNF7 (ring finger protein 7)
- TRIM26 (tripartite motif containing 26)
- UBE2A (ubiquitin conjugating enzyme E2 A)
- UBE2D4 (ubiquitin conjugating enzyme E2 D4)
- UBR4 (ubiquitin protein ligase E3 component n-recognin 4)

Genes annotated directly: involved in, ISS (11):
- ANAPC15 (anaphase promoting complex subunit 15)
- ANAPC10 (anaphase promoting complex subunit 10)
- CDC23 (cell division cycle 23)
- ASB11 (ankyrin repeat and SOCS box containing 11)
- UBE2B (ubiquitin conjugating enzyme E2 B)
- ANAPC11 (anaphase promoting complex subunit 11)
- CDC27 (cell division cycle 27)
- UBE2S (ubiquitin conjugating enzyme E2 S)
- UBE2C (ubiquitin conjugating enzyme E2 C)
- UBE2T (ubiquitin conjugating enzyme E2 T)
- ANAPC16 (anaphase promoting complex subunit 16)

Identifier: GO:0070979
Parent terms: is a protein polyubiquitination
